Gene set: HS-SULTAN
Species: Homo sapiens
Database: Harmonizome dataset Klijn et al., Nat. Biotechnol., 2015 Cell Line Gene Expression Profiles
Set type: cell line
Association: gene-cell line associations by differential expression of gene across cell lines
Measurement: gene expression by RNA-seq

High expression (1640):
PA2G4P4, SH2B2, SNORD12C, SNORD42B, SNORD101, ARL5A, LOC554249, SNORA33, SNORA5C, SNORA13, LOC100288842, MIR4469, FGF7P3, SNORD24, SNORD100, EIF5AL1, CCM2, PRO0611, METAP2, TOB1-AS1, MIR590, HMGA1P8, MIR1291, SNORA17B, MON1A,
SNORA52, SNORD1A, PA2G4, THAP11, SNORA65, TRABD, KLHL10, SNORA57, SNORD12, SNORA44, RPP38-DT, C9orf43, EIF4B, SNORA2C, SNORA5B, SNORA66, RPS17, HNRNPLL, CSKMT, SNORD12B, SNORA75, SUMO1P3, HNRNPA3P1, SPDYE3, SNORA5A,
SNRPF, RPL36A, SNORA3A, SBF1, HMCES, NCAPH2, BIK, SNORD46, MIR4721, ADM5, FLJ21408, FAM186B, LOC100652897, LOC100506922, KATNBL1P6, HNRNPA1, LOC256880, SNORD119, MIR3153, RPL41, LRWD1, SNORD42A, LOC100289098, RPL3, SNORA6,
SMAD5-AS1, SNORD88B, SNORD33, SCO2, RPS28, SMIM14, GLIDR, RPL21, SNORD15B, NSUN5, ARRDC3-AS1, NDC1, LIPE, SNORD83B, NACA2, SNORA27, SNORA71E, ZBED4, MPC2, SLX1A, UBE2N, DBIL5P, SNORA71B, C16orf95, SNORD99,
AAAS, RWDD4, LSM12, PMS2, SNORA16A, RPS3A, SNORA3B, MIR3940, TMA7, DDX39A, SNORA68, SNORA69, MIR93, SNORD34, SNORA9, SNORD83A, MRPS31, KCNMB4, SNORA10, WDR4, RPL18A, GTF2H2C, RPL28, SNORD102, ZNG1E,
BICRAL, PRDM10, CSK, MIR4754, USP2-AS1, SNORD36B, PPIA, ASB13, SNORA71A, SNORD50B, MAP3K7CL, DEF8, MIR3651, MIR4461, MIR1281, SNORD51, MIR3610, GCHFR, NBPF3, LOC407835, CS, MIR7-1, LOC642361, C1D, CD72,
SNORA62, RPAP3, SNORD37, LIAS, POM121, SNORD68, SNORA72, BFSP2, PTPN18, MIR1226, DLEU2L, FCRLB, CRSP8P, LOC100506248, RPUSD2, SNORA84, SNORD60, SNORD4A, LOC440600, NADK2, KLLN, C3orf49, MIR106B, CAPN7, RTN4IP1,
SLC25A5-AS1, SNORD75, AMZ2P1, SNORD21, USP2, SMG1P2, DIS3L, SNORD35A, PTMA, RBM26-AS1, SLC25A32, RPL39, LOC649330, SLX1A-SULT1A3, HNRNPCL1, LOC390937, LOC100506023, PMS2P5, MYG1, MIR573, DCK, HMGB1, CCDC51, RNF8, LOC730183,
TAF4B, CCDC12, NT5M, TSLIG1, NEIL1, CDCA7L, PCBP2, GRK4, DPH6-DT, DANCR, ANP32AP1, ARIH2OS, ENOPH1, TMED8, ANP32CP, RBM14, DCAF13P3, SWSAP1, MIR4315-1, TAS2R19, RNF5P1, SNORA50A, LOC100291105, SNORA7A, FTH1P3,
SNHG4, EFCAB5, LINC00471, RPL6, CNNM3-DT, GGA2, DNAAF2, UQCRBP1, H2BC13, BCL6, SNORD20, CLPP, KIF4B, MIR3198-2, INIP, SNORA17A, GON7, SNORA71C, MIR4442, EIF1B-AS1, RPL19P12, SNRPG, RAD17, ZBTB14, RPS26,
WBP11P1, MIR4258, PYM1, DDN, MIR4707, PTPRCAP, SNHG15, SMG1P5, CNOT9, RPSA, OSBPL8, LOC390806, ELP6, RPS15, ANKLE1, MYO9A, CEP83-DT, TRMT10A, LOC644936, ERICH6, SNRPA, SNORA26, S1PR2, ITGB1BP2, SNORD55,
GTF2H2, PTAFR, DCTPP1, PMS2CL, CCZ1, RPL9, IL4R, CATSPERD, SNORD52, SNORD58A, TFDP1, TMEM116, SNORA53, HMGN1, DENND6B, ZFAND4, GEMIN2P2, PMS2P1, DCTN1-AS1, PIN4P1, HSD17B6, SNORD48, TMEM183BP, GAR1, GTF2H2C_2,
RPL7, SRSF10, MRPL4, MTFP1, ZNF296, IGFALS, MIR3682, HP11026, SNORD88C, PPP1CC, CIMIP7, MAP4K1, PLEKHA2, NDUFA12, LOC732360, TDG, EXOSC7, H4C5, NSA2, GPN3, SNORD14B, MND1, STX18-AS1, SNORD50A, CD22,
SNORA1, FAM53A, MPV17L2, RPS2, LINC00339, ZNF595, LIAT1, PVRIG, STAC3, ELL3, IPO5, RPL10A, MRM1, ZNF487, OGDH, MIR600, PPP6R1, MEIG1, SGPP1, CBX3P2, SNORA73A, MIR564, E2F5, BACH2, NOA1,
NAPSA, LOC100287015, TLR9, ATP23, MDS2, UBL7-DT, DUS4L, SNORA51, YEATS4, ADORA2A, SNORD23, FAM81A, TUBA1B, ISOC2, LOC439994, TMEM86B, UBAC2-AS1, FAM87B, NFATC1, SNORD59A, SLC25A53, SNORA60, CCT6A3P, TIGD4, TARBP2,
LOC100507306, C2orf76, CD79A, RBM38, LOC100506379, EFCAB12, LOC100132272, TIMM23B, CCDC59, LSM10, LOC440434, SULT1A3, DCAF12, SNORD95, RNF138P1, MIR4741, ANAPC5, NXT1, LHB, SNORD14A, RPL17, PCNA-AS1, SNORD43, LOC100093631, UBE2MP1,
DNAH11, GTF2IRD2P1, SARNP, ANKRD13A, CENPH, SMG1P7, THOC3, SNHG5, ZNF837, RPS7, NDUFA11, ATP2B1-AS1, GPR75-ASB3, LOC100133091, LINC00852, SNORD38B, RPS10, GEMIN7, ZNRD2-DT, METTL15, LCK, SNORD45A, ASB3, SNORA64, LOC100506562,
VAC14-AS1, SNORA73B, NRL, RUMY1, SNORD96A, LRRC37BP1, PLEKHF2, PPP5D1P, EEF1B2, DDX28, LIPT2, MKLN1-AS, SRSF3, PMPCB, POM121C, CLDND2, SNORD30, ZNF581, SNORD25, RPL23P8, TBCC, RANGRF, PRPSAP2, TBC1D22A, SCARNA2,
RPL23AP82, MIR761, RPL13AP5, MIR4687, CHAC2, CTRL, MIR1244-1, THAP2, DUT, CFAP20DC, ZNF653, KBTBD8, PMS2P2, LOC100128164, ERICH1, SNORD18A, ALKBH7, DYNLT2, FAM133B, HSP90AB2P, BOLA2, C1orf50, ABT1, CCDC167, SMIM20,
RPL23A, SNORD74, SNORD54, STK17B, TUFM, RABGAP1L, BLOC1S1, TSFM, SNORD59B, UFSP1, MIR3661, MIR3653, TOP1P1, SNORD125, NUTM2A-AS1, DLG2, HASPIN, ULK4, CLEC16A, SLC25A19, LIG4, SERPINB9, EAF2, SOWAHD, CCZ1B,
DNAI7, SIVA1, C1orf53, ANKRD34A, MIR943, H4C3, AKNA, SNORD6, RUMY2, ANAPC1, DEPDC5, RAB4B, FABP5, CORO1A, SNORD62B, RPS9, BLOC1S1-RDH5, PPP1R8, SS18L2, PPP3CC, PRDM10-DT, SNORD139, ADORA2A-AS1, H2AC12, LOC100507634,
DUS2, PALS2, EIF3F, HNRNPC, CCDC122, MIR4667, NAP1L1, MTFR2, SLC2A5, RPS10P7, RITA1, NPM3, RSBN1L, EBLN3P, PUS10, SPATA24, SCIMP, MARS2, PDCD4-AS1, CCNA2, RPL35, CATIP, LINC00957, SNORD2, MCRS1,
NDUFAF1, LOC100505942, MIR1248, PAG1, LOC100335030, ATG3, EIF4H, TFB1M, MALSU1, LOC100130950, SNORA20, SLC25A35, LINC00987, DMC1, MAST2, SNORA14B, SLC7A5P1, LOC100287329, DNAJC9-AS1, PARD6A, TEC, FAU, HMGN2, NDUFB2-AS1, NDUFS7,
ITPR2, PPA1, MIR25, SRSF7, MICOS10, TRANK1, C19orf47, PXK, GMNN, FXN, RPS10-NUDT3, MCAT, MTRNR2L1, SNORA8, CENPM, PITX1, WASH7P, RPA1, FAM216A, CMA1, MEF2B, AMFR, TCEA1, RAMAC, CPSF4,
ZNF76, SMARCA5-AS1, LINC00115, BCAS4, ACTR3B, RPL18, SMARCD1, LSM7, SNORD36C, RPL17-C18orf32, SMG1P1, CDC25A, CCDC28B, LINC00526, SNORD18B, TMEM131L, ZCCHC7, SNORA41, ASMTL-AS1, RGS16, ABHD17B, IRAK1BP1, SLIRP-OT1, GCSAM, BORCS8-MEF2B,
HNRNPL, MIR4742, EBLN2, GFOD1, C10orf143, MIR1304, IMP4, KCNN3, HVCN1, FMO4, CTCF, IFT57, PNRC2, SENP8, FOXO1, H2AZ1, LOC400099, ODC1, MDH2, SMIM45, POC1A, STAMBPL1, SNORD26, CDK14, MT-TN,
FBXL14, SNORD31, MAP2K5, EFCAB10, NFYC-AS1, TMEM243, WDTC1, SYVN1, LOC100505932, DLEU2, STRBP, NRF1, RFTN1, MCUB, STPG4, CRLF3, GEMIN4, CCT6A2P, SLC27A5, DBF4, SIGLEC10, REL, LOC645405, POP7, INPP5B,
E2F2, DNAJB7, PDCL3P4, CSNK2A3, FBXO41, LOC344967, ING1, LOC100287042, TERT, PPP2R3B, RAP1B, WDR76, C2orf81, TMEM232, MRPL39, GPN2, LINC01431, MDP1, NDUFAF5, KBTBD3, PLCG2, TSGA13, SNORA81, SUV39H1, AKAP17A,
COX18, EEFSEC, RPL22L1, ARL6, POLE3, TPI1P2, COPS7B, MIR1227, RBX1, CD27, MRPS27, MARCHF9, CFL1P1, ZNF101, SNHG17, RNASEH1-DT, MIR3614, MRPS28, LPAR5, CPLANE2, CHADL, MRPS33, TMEM183A, POLD4, TBR1,
SNORD38A, CFAP68, LOC400590, KLHL18, PTRHD1, CFAP73, IFI30, PPM1K, ZNF747, SNORA48, PRKCE, HLA-DOB, ACADM, COP1, OGFRP1, DAZAP1, ATRIP, SNORD45C, RGS14, TRAPPC4, MEPCE, DDX11-AS1, RNF32, LOC648771, BMS1P20,
CNTF, CBX3, HNRNPD, UBE3D, MIR1279, ELP5, XPNPEP1, NTHL1, PRMT1, SLC4A1, INTS13, SNORD29, HNRNPA1L2, SNORD28, FIBP, SNORA56, EEF1AKMT1, CXCR5, MIR632, SNORD104, MAN1B1-DT, NUDCD2, KTI12, ABRAXAS1, CHUK,
ASMTL, NPAS1, BCL7A, EIF3C, MBD2, SEMA4D, SNORD77, LOC389247, DOK3, RPA3, UBXN11, SLC25A6, SKP1P2, SERF2-C15ORF63, SYPL1, TSC22D4, TOMM20L, ASB8, HSPA14, WDR36, SNORD84, RPL23AP53, QTMAN, C1orf220, LOC100652972,
TZMP1, CIAO2A, CDKN3, SNHG3, PDE12, MIR3656, CDC26, TEX56P, FLJ13224, RASA4CP, FAABTP, MIR4746, PSPN, DLEU1, LRRC70, THAP9, PIH1D1, FAM53B, RRP8, ZNF318, CHIC2, IRAK4, MTMR12, MTRNR2L8, ORAI2,
ESPL1, KLHL26, MRPL34, NAA38, YAF2, RINT1, SNORA21, RUMY4, FBXO43, SLBP, ASAH2B, MTRF1L, ZNF628, MFSD11, DAAM1, ITGAL, FGFR1OP2, TBX21, FAM241A, LOC441242, MGC15705, MRPL36, PMS2P4, AP3S1, THOP1,
NSMCE1, SNORD27, POLD2, CLASP2, LOC100129148, NAF1, HADH, YARS2, MIR3176, LOC100506844, ACYP2, GNB1L, CNOT2, MAST3, KICS2, RNF19B, PEX16, C15orf61, SLC25A12, RPS18, LYAR, PSMB8, PRKAR2B, CCT2, UVRAG,
EIF4E, C19orf38, MRPL37, HSDL2-AS1, PRKCD, NDUFB10, CARMIL2, FBXL19, MIS18A, SNHG33, ACTR8, TCF3, BPNT1, MFNG, RPS5, SNORD65, PCID2, PSMD9, ARPC2, SNHG6, SNORA18, EMC6, SDHAF3, MIR4720, GMCL1,
FAM76A, STK24, LOC100506083, SNORA55, COMMD8, NDUFAF4, WAS, SNORD10, EZH2, SNAI3, TNFRSF13C, MGAT3, POU2F2, PROB1, PLCXD1, MIR1244-2, SLC25A46, CCDC69, PFKM, SETDB2, LINC01521, ACRBP, POLR2D, MRPL44, EYA3,
LPXN, TP73, STAG3L3, POLR2J, SNORD44, LOC100507250, CPNE5, SNORD69, TIFA, DNAJC8, MAP2K1, N4BP3, METTL25, KDM8, CKS2, GINS3, LOC100127974, MIR1292, UTP3, MRM3, FASTKD4, MIP, MLH1, CLDN20, LIG1,
CDCA7, UBE2G1, CHST5, PRR29, DRC10, SMG1P3, HDAC1, MGC16275, CCDC102A, RAET1K, QRSL1, SCARNA27, UCP2, LLPH, VEZT, SNORD4B, POTEI, LAMTOR4, PCED1B, POTEJ, LOC100507462, LOC100506321, CUL3, SLC25A38, LEAP2,
TTC21A, TAF5, COPS3, COX14, SLC12A2-DT, SNHG9, GCNT7, GALK1, H4C16, NOMO3, TMEM217, GABPA, IKZF5, H3-3A, SEPTIN7P2, SNRPA1, FANCD2OS, TERF2, BORCS6, PRMT9, TAMM41, SSBP2, DIMT1, TWF2, ALKBH5,
RMDN2, COMTD1, BICDL1, CD27-AS1, UCHL3, ENO1-AS1, LOC100129033, FAM167A, SELENOO, SCARNA10, MYL6B, TRMT44, DIS3, TFEB, ATP5MC3, DCUN1D1, NOPCHAP1, HEATR4, ZNF563, ERH, RCC1, RINL, ZBTB32, PROX2, LEKR1,
RPUSD1, LAGE3P1, ANAPC10, LOC730257, ZNRF1, NUDT7, AMHR2, PIK3AP1, SLC25A42, SLF1, DUSP2, SS18, LOC401127, RFESD, EEF2, MTF2, TMEM38A, MIRLET7D, GMIP, SNRPD1, RPL26L1, LOC729088, YJU2, INKA1, FAHD2B,
RELL2, MAP3K1, WIPF1, RNPS1, ARPC3, RPL23AP7, ADPRHL1, C12orf60, CYFIP2, NUDT4B, LIMD2, FANCE, LRRK1, LEMD3, PCLAF, CAB39L, LINC01560, LOC100508408, GTF2E2, CSNK2A2, CAND1, MYCBP2, SOCS1, LRP2BP, TOE1,
MIR4426, KGD4, MCM6, MIR621, SNORD32A, SENP1, CRADD, THG1L, EOLA1, HCST, CLEC2D, MIR3620, SHLD1, NUP42, PELI1, SNORA40, KCNE2, CCDC126, SNORD118, RLIG1, SHOC2, TIMM17B, MIR548D1, CHCHD4, APTR,
PALD1, OXNAD1, MIR600HG, PCBP1, MOB3A, AHSA1, ARL14EP, PTEN, ATP5MG, SNORD14C, CHCHD5, POMZP3, MIR3618, SEPTIN1, TFAM, MYBPC3, SLC25A33, CD37, H2AC20, MIR548AA1, BTBD18, MIR4453, P2RX5, LAMTOR5, C21orf91-OT1,
NUP210L, GTSE1-DT, ACAP1, AVIL, RPL13A, LOC100132352, UXT-AS1, PABPC3, GPSM3, NR6A1, SNORD19, MRPL42, SNORD73A, ORC1, LINC01816, ZEB1-AS1, PNKD, ARL13A, SCARNA17, RAC2, SNORD80, ZBTB44, PPCDC, KASH5, ATF1,
MED26, UBOX5-AS1, KLRG1, PPHLN1, GABARAPL2, LYL1, PLCL2, GAMT, ZNF84, PPTC7, CSRNP1, MIR4737, RAB30, MYO1G, SRP54-AS1, ICMT-DT, BPGM, LOC100507599, CD74, RPL29, LOC100507002, RUVBL1, RGS19, VPS51, LOC100289092,
AMD1, ARHGAP9, RAD51B, ELOF1, ZNF689, MIR3654, TMEM102, HSP90AB3P, LUZP6, MTPN, RAPSN, RPS27A, U2AF1L4, LOC100131655, PLXNC1, PABIR1, SAMHD1, CHAMP1, LOC100506518, SDHAF1, NDUFAF7, CORO7-PAM16, ANP32A, CARS2, VDAC2,
PPP6R2, PGAM1, PRMT2IP, LCTL, MRPL10, MIR423, TRA2A, XPO6, SNHG11, SEPHS2, ITSN2, SNORD87, SNHG10, SDHAF4, CDT1, MIR4658, LDLRAD4, SWAP70, METTL21A, CBR4, NIPSNAP3B, LDHAL6A, POLA2, KANK3, LACC1,
ATP5PF, WDPCP, ELF1, DENND10, ZNF107, NT5C3A, RPS3, GNG7, LOC100130172, RDH5, MCM7, ARHGDIB, MOB1A, RPLP2, MTRF1, ECE2, SPDYA, RMI2, LSM14A, R3HCC1L, NDUFA7, EPS15, VPS13A-AS1, ZNF138, ENDOD1,
RRM2B, RPS13, LOC90834, ATG4C, SOS1-IT1, MIR641, HSD17B8, ASIP, MPLKIP, OGG1, GNB5, INO80B, RPL24, MDH1B, ZC3H4, LINC-PINT, RBAK-RBAKDN, UPB1, KAT6B, SNORA32, KLHL11, INTS5, SLC25A5, DPH5, STX7,
SNORA4, MRPL54, TRA2B, RASGRP1, RHOG, SERF2, TTC16, APIP, MCMDC2, NACA, LOC100506804, OAZ1, ADD3-AS1, SNORD63, CDCA8, UQCC6, EIF3CL, GPR75, TBX10, APOM, NCKAP1L, SCARNA9, VRK1, PEX5, ITGB2,
SNORD81, SNHG21, SCARNA12, GSTZ1, RIOX1, LOC728975, ZBTB25, RPSAP9, SAMD13, HDDC2, FAAP24, FSIP1, LOC100133315, SNORD78, SNORD5, CRYGS, BLM, WRAP53, NPIPB4, SNORD58B, PAM16, RMI1, RPL36, RPL7A, RPL5,
FOSB, COX5A, LOC100506551, HPRT1, MAP3K15, GEMIN6, MIR639, DBNL, HIGD2A, SNORD58C, TRIM9, MRPS18C, CARNMT1, ZSCAN5A, BSX, PRR3, EIF2B3, MRPL23, MTFMT, CASP9, SNORD15A, LINC01311, TEX9, SAMM50, LYRM4,
COX6A1, RPIA, FGD6, CACNB4, NAA15, PIH1D2, HNRNPA1P10, COL9A2, FAM185A, AGAP2, DRC3, CHKB-DT, MT-TA, KDM2B, HSP90AA4P, LARP4, SLC43A2, NUBP1, ZWILCH, IQCH-AS1, PRR14, NOTCH4, PRADC1, YWHAEP1, LINC02901,
TERF2IP, ARL15, MRPL51, LYRM7, SNORD110, ME2, BPTF, NUP88, USP27X-DT, PSMC1, TOMM7, LOC100129216, H2AC17, PARK7, PPP3CA-DT, QARS, GPLD1, RRP1B, TXN2, SEMA4A, FNBP1, HAUS4, RBM15, ARMC1, ASPHD2,
EIF3L, RPUSD4, UQCR10, MAP1LC3B2, TDP1, HLA-DMB, UPF3A, SNHG19, ZNF638-IT1, SNORD45B, ITGB7, PPP4C, RNGTT, SMAP2, ZNF273, DMXL1, EEF1A1, LTA4H, NSUN5P1, PPAT, DENND2D, SP140, DYNLT2B, MIR922, SNORA59A,
SEH1L, SDHB, GRB2, LOC100506544, USP30-AS1, ZC3HC1, GLI1, KLB, SNRPD3, FLJ37201, KATNAL2, C11ORF48, UBE2E1, ATP6V0A2, LOC286367, NAT1, AOX2P, PER1, FAM107B, LTB, FBXO33, CORO7, ZNF800, TADA3, ZNF709,
LRR1, SENP3, MIR4639, EEPD1, DTD2, STK4, LOC100130705, PNPLA8, STKLD1, TSSK4, HNRNPH3, BCL2L12, EXOSC9, RPS25, TIMM10, KDM1B, SLC11A1, AANAT, LINC00310, SNORD16, SIPA1, SRP14-DT, ZNF48, ZNF92, UBE2J1,
SNORD1C, FAF1, EIF3K, CHCHD2, PLD6, DCUN1D5, PELP1, PRIM1, LOC100294033, PDCD7, DNMBP-AS1, STAG3L4, GRHPR, RABAC1, ZNF543, UBP1, SMDT1, ARHGAP45, LOC728323, ZBED1, MIR636, REM2, PRKAR2A-AS1, FANCB, RBM12,
PKN1, ITGAE, DUSP28, LOC100506302, INTS15, TUSC2, SUGT1, GPANK1, LOC401010, SNORD35B, CCNG2, ADSL, MTHFD1L, CBFB, ZDHHC21, DNASE1, SNORA63, MBLAC2, BCDIN3D-AS1, CAMK2D, SNORA29, PTER, PLK1, ATP2A3, RHOBTB2,
RPS16, ST20-AS1, TOP2B, NLRC3, TMT1A, PDXP, ATP5MC2, KIAA1143, RNASEH2B, CUTC, ZBTB24, RPS14, LOC100507670, ZCCHC10, C22orf15, TRAP1, LCP1, IL10RB-DT, CENPP, TMEM191A, LOC100130856, ADCY10, RASSF2, LOC143188, RALGPS2,
CCND3, SNORD14D, DESI1, ARHGAP30, LNPEP, STK40, URB1-DT, ATE1OSP, DHRS12, LYSMD2, ECT2L, UQCC3, LOC374443, SNU13, FBXW4P1, SNORD56, MIR939, THAP4, CYB561A3, YBX1, MIR1306, ELAVL1, TBC1D10C, BLOC1S5, KLHL36,
UQCR11, CCDC88B, HPS6, SLC25A20, ATP8A1, POLD1, IDH3A, SNORD36A, CEND1, ESR2, MBNL1-AS1, PER2, HIGD1B, KCTD6, ATP5IF1, ZNF174, ABHD18, TMEM209, GIT2, ICOSLG, MRPS6, CLEC4A, SNORD22, H1-4, LOC100294145,
TTF2, MRPL46, TSACC, MRPL22, NT5C3B, MAP2K2, NOD1, FCHO1, REC8, ATP5PB, CARD8-AS1, USP6, THSD1P1, RPL13, NFATC3, LOC100630918, LOC493754, LOC399900, MCRIP2, SNAPC5, CCDC138, DCAF17, PMS1, NHP2, CCDC71,
ADPRM, TAS2R68P, NUDT18, LOC730081, COQ3, MED31, NOC4L, CKS1B, AMPD1, ZNF586, LOC100506473, UIMC1, GLRX3, BRI3BP, NLRC4
